Goblet cell, Colon
Mus musculus, CellMarker 2.0

Cell Ontology: CL:0000160
Papers: Long-Term Culture Captures Injury-Repair Cycles of Colonic Stem Cells. Cell 2019 (PMID 31708126) | Microscopic examination of spatial transcriptomeusing Seq-Scope. Cell 2021 (PMID 34115981)
Tissue: Colon
Condition: normal

Marker genes (6):
- Agr2 (anterior gradient 2): experiment (PMID 31708126)
- Tff3 (trefoil factor 3, intestinal): experiment (PMID 31708126, 34115981)
- Fcgbp (Fc fragment of IgG binding protein): experiment (PMID 31708126, 34115981)
- Zg16 (zymogen granule protein 16): experiment (PMID 31708126, 34115981)
- Clca1 (chloride channel accessory 1): experiment (PMID 31708126)
- Muc2 (mucin 2): experiment (PMID 31708126)
